Organism: Homo sapiens
Source: Harmonizome dataset InterPro Predicted Protein Domain Annotations
Set type: protein domain
Association: protein-protein domain associations by sequence similarity to domain signatures
Measurement: association by computational motif search

Genes (52):
AFDN AGGF1 APLF APTX CEP170 CEP170B CHEK2 CHFR DUSP15 FHAD1 FOXK1 FOXK2 IRF3 IRF4 IRF5 IRF6 IRF7 IRF8 IRF9 KIF13A KIF13B KIF14 KIF16B KIF1A KIF1B
KIF1C MCRS1 MDC1 MKI67 NBN PHF12 PHLDB1 PNKP PPP1R8 RADIL RASIP1 RNF8 SLC4A1AP SLMAP SMAD1 SMAD2 SMAD3 SMAD4 SMAD5 SMAD6 SMAD7 SMAD9 SNIP1 STARD9 TCF19
TIFA TIFAB

Set: SMAD/FHA domain
Link: https://www.ebi.ac.uk/interpro/entry/IPR008984
